Organism: Sus scrofa
Source: Gene Ontology annotations
Aspect: biological process
Evidence codes: IEA electronic annotation

Genes annotated directly (1):
- MAD2L2 (mitotic arrest deficient 2 like 2): involved in, IEA

GO term: DNA damage response, signal transduction resulting in transcription
A cascade of processes initiated in response to the detection of DNA damage, and resulting in the induction of transcription.
Identifier: GO:0042772
Parent terms: is a signal transduction in response to DNA damage
